erythema multiforme
Homo sapiens, Rat Genome Database disease ontology annotations

A skin disease that is a type of allergic reaction located in skin, which occurs in response to medications, infections, or illness.

Identifier: DOID:0050185
Parent terms: is a allergic disease; is a vesiculobullous skin disease; is a Erythema
Child terms with annotated genes: Stevens-Johnson syndrome (47)
Evidence codes: EXP inferred from experiment; IAGP association of genotype and phenotype; IEP expression pattern

Genes annotated directly (6):
- CD40 (CD40 molecule): IEP PMID:18050371
- CD8A (CD8 subunit alpha): susceptibility, IEP PMID:32433748
- MASP2 (MBL associated serine protease 2): EXP from CTD PMID:12904520
- VEGFA (vascular endothelial growth factor A): IEP PMID:7738351
- CD40LG (CD40 ligand): IEP PMID:18050371
- HLA-DQB1 (major histocompatibility complex, class II, DQ beta 1): IAGP PMID:9627123

Further genes annotated to more specific terms (46):
CFHR1, NEDD4, PTGER3, CRP, CFP, ORM2, PTGIS, C1QC, CUL1, LRG1, CSF3, CUL4A, PARP1, VCP, NUCB1, CELF2, HLA-C, C1QA, PML, GSTM1, PSMC5, HLA-B, CLU, MIR18A, CAV1,
IFNA2, APCS, NOS2, PROS1, TNF, COPS5, CTNNB1, ELMO1, NFKBIZ, HLA-A, DERL1, RBX1, VWF, IFNG, ALB, FBXO6, EP300, RB1, ORM1, MIF, LBP
